Transcription factor: E2f3 (E2F transcription factor 3) (part 3 of 3)
Species: Mus musculus
Database: UniBind robust binding sites
Method: ChIP-seq peaks with a well-placed motif match, within 1000 bases of a transcription start site; from most of the collection's experiments

Genes with a site, most supported first, continued:
Ndufb9, Tatdn1, Sqle, Lratd2, ENSMUSG00000097493, Pvt1, ENSMUSG00000116289, ENSMUSG00000115693, Gm7908, Them6, Zfp41, Mafa, Naprt, Eef1d, Tigd5, Zfp707, Puf60, Exosc4, Gpaa1, Scrt1, Vps28, 1700109K24Rik, Rbfox2, ENSMUSG00000116413, Ift27,
Gm49694, Card10, Cdc42ep1, ENSMUSG00000084864, Pdxp, Lgals1, Nol12, Ankrd54, Csnk1e, Kdelr3, Sun2, Gm16576, Cbx6, Npcd, Pdgfb, Tab1, Atf4, Mir6957, Mrtfa, 4930483J18Rik, Rbx1, Zc3h7b, Polr3h, Gm49487, Ccdc134,
Ndufa6, Gm29019, Poldip3, Rnu12, Cyb5r3, Gm49463, Tspo, Ttll12, ENSMUSG00000116072, 5031439G07Rik, Lncppara, Gtse1, Trmu, Gm49548, Gramd4, ENSMUSG00000089680, Zbed4, Trabd, 1810021B22Rik, Sbf1, Sco2, Chkb, ENSMUSG00000079242, Gm44502, Lrrk2,
Gm18685, Prickle1, Twf1, Slc38a1, Rpap3, Vdr, Tmem106c, Cacnb3, Ddx23, Drc2, Rhebl1, Tuba1c, Troap, Gm34284, Spats2, Gm25183, Mcrs1, 1700120C14Rik, Nckap5l, Bcdin3d, Dip2b, 1110013H19Rik, Nr4a1, Atg101, Spryd3,
Aaas, Gm36246, Pcbp2, D930007P13Rik, Itga5, Nckap1l, Mucl2, Trap1, Ubald1, Mgrn1, Rogdi, Clec16a, Snn, Txndc11, Snx29, Shisa9, Mrtfb, Rrn3, Ntan1, ENSMUSG00000099314, Marf1, Mir484, Nde1, Snai2, Yars2,
Fgd4, Mapk1, Ypel1, Sdf2l1, Hic2, Gm49573, Crkl, Lztr1, Thap7, Gm49785, Ccdc74a, Rtn4r, Septin5, Iglv3, Klhl24, Abcc5, Alg3, Eef1akmt4, Eef1ece2, Psmd2, Eif4g1, Polr2h, Ephb3, Ehhadh, Tmem41a,
Senp2, Gm49516, Lpp, Mb21d2, Gm26569, Gm6029, Lsg1, Pak2, Tnk2, Gm26769, Fyttd1, Rubcn, Lmln, Gm17106, Snx4, Gm15657, Umps, Gm15829, Kalrn, Hacd2, ENSMUSG00000116840, ENSMUSG00000086324, Wdr5b, ENSMUSG00000116797, Ndufb4,
Adprh, ENSMUSG00000097576, Timmdc1, Tmem39a, Arhgap31, B4galt4, 4932412D23Rik, Ccdc191, Qtrt2, Gramd1c, ENSMUSG00000093912, Rmp64, Gm5406, Tagln3, Nectin3, 1700026J12Rik, Cd47, Cblb, Cep97, Rpl24, Gm28037, Zbtb11, ENSMUSG00000102101, Adgrg7, Tmem45a,
Gm15839, Dcbld2, ENSMUSG00000086827, Riox2, Crybg3, Arl6, 4930547E14Rik, Zfp654, Cggbp1, Usp25, Gm49590, Mrpl39, Usp16, Paxbp1, 4931406G06Rik, Ifnar1, Son, Gart, Dop1b, ENSMUSG00000116927, Ttc3, Psmg1, Mx2, A630089N07Rik, Gm49780,
ENSMUSG00000116620, Serac1, Gtf2h5, Ezr, Mpc1, ENSMUSG00000117015, Qki, Gm37402, Agpat4, Igf2r, ENSMUSG00000089525, Wtap, Dact2, Gm34510, Smoc2, 1600012H06Rik, Fam120b, ENSMUSG00000116718, Prdm9, Zfp53, Zfp946, Zfp40, 6330415G19Rik, Tnfrsf12a, Flywch1,
Gm16275, Prss27, Amdhd2, Pkd1, Hagh, Fahd1, Uqcc4, Tsr3, Gnptg, Haghl, Ccdc78, Metrn, Wdr24, Jmjd8, Mcrip2, Rab40c, Gm16278, Pigq, Nme4, Mrpl28, Atp6v0e, Bnip1, Gm17382, Cuta, Zbtb9,
Gm50253, Nudt3, Gm49741, Pacsin1, Ilrun, Gm49801, Anks1, Zfp523, ENSMUSG00000117171, Gm49886, Rpl10a, Gm49889, ENSMUSG00000066170, ENSMUSG00000097714, Mapk13, Kctd20, ENSMUSG00000117080, BC004004, Cmtr1, ENSMUSG00000118284, Pknox1, ENSMUSG00000093323, 2310015A16Rik, Wiz, Cyp4f16,
Gm50036, Zfp799, Pfdn6, Wdr46, Ring1, Mir219a-1, Gm26940, Mir219c, H2-DMa, Btnl6, Agpat1, Ppt2, Gm20460, Ehmt2, Ly6g6c, Mir8094, H2-D1, Gm18734, Ddr1, Ier3, Flot1, Abcf1, ENSMUSG00000092289, ENSMUSG00000092240, Ppp1r11,
Or2h2c, Or12d12, Or12d2, ENSMUSG00000109188, ENSMUSG00000106106, Gm46573, Adgrf5, Enpp4, Gtpbp2, Zfp318, ENSMUSG00000065808, ENSMUSG00000084288, Gm49946, Unc5cl, Satb1, ENSMUSG00000103753, Gm9214, Mydgf, Ptprs, Rpl36, Lonp1, Nrtn, Slc25a23, Fer, A930002H24Rik,
Pja2, Ralbp1, ENSMUSG00000117335, Twsg1, Ndufv2, Ptprm, Akain1, ENSMUSG00000096988, ENSMUSG00000097282, Lpin2, Gm15641, Xdh, Gm49882, Memo1, Nlrc4, Fam98a, Fez2, Strn, Prkd3, Cyp1b1, Gm33055, Gm37555, Atl2, Gemin6, Gm19696,
Rhoq, Ttc7, 4833418N02Rik, Calm2, Epcam, Ppp1r21, Crem, Gm6225, Cul2, Bambi, Gm17036, Wac, ENSMUSG00000117505, Rock1, Gm50032, Gata6, Npc1, Taf4b, 4921533I20Rik, Ttr, Gm16090, Gm10269, Rnf138, Zfp24, Sap130,
Fam13b, Cdc25c, ENSMUSG00000097755, Kdm3b, Egr1, Sil1, Gm50149, Snhg4, Nrg2, Pura, Hbegf, Ankhd1, Tmco6, Wdr55, Gm37751, 3222401L13Rik, Pcdhga10, Gnpda1, Arhgap26, Gm15334, Dpysl3, Gm49972, Commd10, ENSMUSG00000117588, Dtwd2,
Gm16283, ENSMUSG00000086600, Slc12a2, Rbm22, Arhgef37, Adrb2, Gm9949, Fbxo38, Spink10, Napg, St8sia3, Fech, Nars1, Atp8b1, Nedd4l, Gm50156, Tubb6, Ptpn2, 4930503L19Rik, Stard6, Me2, Lipg, Dym, Pstpip2, Adnp2,
ENSMUSG00000118244, Slc66a2, Ptgr3, Cyb5a, Gm7798, Cpt1a, 1810055G02Rik, Gm36608, Kmt5b, Chka, ENSMUSG00000082848, ENSMUSG00000024869, Gm16312, Nudt8, 4833408A19Rik, Tmem134, ENSMUSG00000097233, Grk2, Syt12, Lrfn4, Rbm4, Rbm14, Gm21992, Actn3, Zdhhc24,
Bbs1, Mrpl11, B4gat1, Gm50388, Drap1, AI837181, Ccdc85b, Efemp2, Cfl1, ENSMUSG00000117966, Ovol1, ENSMUSG00000117861, Sipa1, Gm50315, Ltbp3, Cdc42bpg, Map4k2, Esrra, Fkbp2, Nudt22, Trpt1, Stip1, Mark2, Plaat5, Gm6192,
Nxf1, Taf6l, Ubxn1, Snora57, 1810009A15Rik, Mir5136, Gm49416, Ints5, Eml3, Rom1, Mta2, ENSMUSG00000114220, Fth1, Myrf, Dagla, Tmem216, Vwce, Gm336, Osbp, Or4d11, Or5an10, Gm4952, Or5b109, Tle4, Gm37997,
Cep78, C130060C02Rik, Ostf1, Nmrk1, D030056L22Rik, 1110059E24Rik, Abhd17b, Gm50130, Apba1, Gm50301, Gm50308, Pabir1, Zng1, Smarca2, Ermp1, Brd10, Gm50373, Uhrf2, Cstf2t, Gm50120, Stambpl1, Gm32081, ENSMUSG00000117990, Tnks2, A330032B11Rik,
Slc35g1, Cyp2c70, Ccnj, Lcor, Zdhhc16, Exosc1, Pi4k2a, Avpi1, Gm50194, Slc25a28, BC037704, Cutc, Cox15, Scd1, Btrc, ENSMUSG00000114673, Elovl3, 2310034G01Rik, Actr1a, Cyp17a1, Taf5, Sh3pxd2a, Slk, Mxi1, ENSMUSG00000097636,
ENSMUSG00000099746, Gm50286, Atrnl1, ENSMUSG00000117871, Hspa12a, Cacul1, ENSMUSG00000092655, Eif3a, Grk5, Nmt2, Suv39h2, A230108P19Rik, Usp6nl, ENSMUSG00000118578, Celf2, Atp5f1c, Kin, Mir466, Mir467d, ENSMUSG00000080624, ENSMUSG00000094330, Gm37343, Gm26478, ENSMUSG00000102196, Pter,
Cacnb2, ENSMUSG00000075525, ENSMUSG00000086340, Mir7655, Commd3, Arhgap21, Gm13375, Pdss1, ENSMUSG00000069136, Pnpla7, Mrpl41, Tmem210, Sapcd2, Abca2, Traf2, Edf1, Phpt1, Ubac1, Snapc4, Inpp5e, Sec16a, 0610009E02Rik, Notch1, Dipk1b, Snhg7os,
Rexo4, Cacfd1, Barhl1, Ttf1, Med27, Sh3glb2, Miga2, Crat, Ptpa, 1700001O22Rik, Ntmt1, Tor1b, Ncs1, Uck1, Dnm1, Ptges2, Naif1, Cdk9, Mir2861, Mir3960, Zbtb43, Mvb12b, Pbx3, Rabepk, Psmd5,
Gm13448, Traf1, Dab2ip, Lhx6, Mrrf, Rbm18, ENSMUSG00000081496, Pdcl, Golga1, Arl5a, A430018G15Rik, ENSMUSG00000084938, 4930555B11Rik, Gpd2, ENSMUSG00000054181, Pkp4, Tanc1, Wdsub1, Baz2b, ENSMUSG00000086603, Cd302, Rbms1, Tank, Csrnp3, Scn1a,
Klhl23, Sp5, Gorasp2, Gm26558, Tlk1, Metap1d, Scrn3, Cirsr, Mtx2, Agps, Ift70a1, Gm13943, Itprid2, Dnajc10, ENSMUSG00000085921, Zc3h15, Itgav, Timm10, Or5d41, Or4c101, Or4a39, Or4a2, Or4b13, Or4b1b, Psmc3,
Gm13778, Acp2, ENSMUSG00000086206, Pacsin3, Phf21a, Mir1955, ENSMUSG00000081730, Gm13807, Cd82, Hsd17b12, Gm13799, Gm10801, Gm10800, Prr5l, Cat, Caprin1, Rcn1, Lin7c, Lgr4, Or4k48, Or4f57, Nop10, Katnbl1, Fmn1, ENSMUSG00000085222,
Meis2, Gpr176, Bmf, Pak6, Rmdn3, Spint1, Chac1, Mir7665, Ehd4, Haus2, Lrrc57, Stard9, Cdan1, Mapda, Lcmt2, Ckmt1, Terb2, Patl2, ENSMUSG00000081219, Sppl2a, Blvra, Itpripl1, Snrnp200, 1810024B03Rik, Zfp661,
Mall, Nphp1, Morrbid, Anapc1, Chchd5, Cpxm1, Mrps26, 4930473A02Rik, Adissp, ENSMUSG00000087405, Spef1, Cdc25b, Ap5s1, Rnf24, Shld1, Snap25, Btbd3, Tasp1, Snrpb2, Rrbp1, Ovol2, ENSMUSG00000084837, Smim26, Kiz, Pax1dt,
ENSMUSG00000081580, Entpd6, Fkbp1a, ENSMUSG00000087433, Tmem74b, Psmf1, Srxn1, 6820408C15Rik, Zcchc3, Gm17416, 1700030C14Rik, H13, ENSMUSG00000079001, Mapre1, Eif2s2, Map1lc3a, Pigu, Mir695, Ncoa6, Mmp24os1, Rbm39, Cnbd2, Scand1, Rab5if, 5430405H02Rik,
Samhd1, Ppp1r16b, Top1, Gm11451, Srsf6, Pkig, ENSMUSG00000087129, Sdc4, Sys1, Gm14302, Gm20458, Dbndd2, Pigt, Zfp335, Zfp335os, Trp53rka, B4galt5, Snai1, Cebpb, A530013C23Rik, ENSMUSG00000080415, Cyp24a1, Mims2, Pck1, Gnas,
Taf4, 4921531C22Rik, Lsm14b, Adrm1, Slc17a9, Ythdf1, Gmeb2, Polr3k, ENSMUSG00000103881, Zfp704, Pag1, Fabp5, Gm37832, Lrrcc1, Ca13, Ythdf3, ENSMUSG00000082766, Gm37480, Tbl1xr1, Gm43672, Mecom, Actrt3, Mynn, Sec62, ENSMUSG00000097786,
Gpr160, Usp13, Ttc14, Atp11b, Afg2a, Nudt6, Larp1b, Pgrmc2, Pcdh18, Naa15, Foxo1, Gm20402, Gm38034, ENSMUSG00000105840, ENSMUSG00000104586, Tsc22d2, Siah2, 4930593A02Rik, Aadac, Arhgef26, Dhx36, Gm17402, Gfm1, Lxn, B3galnt1,
Serpini1, Pdcd10, Tmem144, Fhdc1, Gatb, ENSMUSG00000085527, ENSMUSG00000064840, Kirrel1, Mef2d, Mir7011, Lmna, Arhgef2, Msto1, Ash1l, Dap3, ENSMUSG00000105204, Thbs3, Mtx1, Krtcap2, Trim46, Efna1, Gm22642, Adam15, Zbtb7b, Gm15417,
Pmvk, Rab13, Slc39a1, Dennd4b, ENSMUSG00000105350, Gm37361, S100a10, Riiad1, Snx27, Tuft1, ENSMUSG00000085250, Cgn, Selenbp1, Rfx5, Pi4kb, Pip5k1a, Vps72, Prune1, Mindy1, Arnt, Ensa, Prpf3, Gm26594, Plekho1, Vps45,
Otud7b, H3c15, Gm20632, ENSMUSG00000106587, ENSMUSG00000064796, Terc, Itga10, Pias3, Fmo5, Prkab2, Gm42819, Hsd3b3, Atp1a1, Vangl1, Gm42681, Nras, Trim33, Hipk1, Phtf1, Phtf1os, Gm43256, Lrig2, ENSMUSG00000105659, Slc16a1, St7l,
Capza1, Chil5, Gm6522, Dennd2d, Lrif1, Kcna3, Lamtor5, Slc6a17, Ahcyl1, Gstm3, Ampd2, Celsr2, Tmem167b, ENSMUSG00000077741, Slc35a3, Agl, Gm29736, Ptbp2, Rwdd3, A530020G20Rik, Ndst3, Camk2d, Gm42973, Ap1ar, Gm43653,
Casp6, Mcub, Gm43211, ENSMUSG00000106268, Aimp1, Tbck, Tet2, Gm42567, Trmt10a, Mttp, Lmo4, Sh3glb1, Odf2l, Znhit6, Bcl10, Syde2, Spata1, Gng5, Rpf1, ENSMUSG00000048652, Ttll7, Gm43572, ENSMUSG00000106515, Fubp1, Gm43858,
Gm37449, Tmem68, Tgs1, Rab2a, Plekhf2, Ints8, ENSMUSG00000086103, ENSMUSG00000082676, Otud6b, Tmem64, Ripk2, Parail, Wwp1, Ccnc, Tstd3, Pnisr, Fbxl4, Ndufaf4, ENSMUSG00000082977, Pnrc1, Akirin2, Smim8, Zfp292, Gm12386, Topors,
Smu1, Bag1, Chmp5, Nfx1, Dcaf12, Rpp25l, Atosb, ENSMUSG00000096974, Rusc2, ENSMUSG00000087142, Tpm2, Tln1, Creb3, Gba2, Rgp1, ENSMUSG00000099252, Gne, Zcchc7, Fbxo10, Dcaf10, Shb, Ncbp1, Tstd2, Nans, Tbc1d2,
Nr4a3, Stx17, Erp44, Invs, Msantd3, Aldob, Abca1, n-R5s185, Rad23b, Klf4, Gm12506, Actl7a, Ctnnal1, Epb41l4b, ENSMUSG00000083834, Ugcg, Slc31a2, Bspry, Tex53, Gm24697, Megf9, Ptprd, Ttc39b, Psip1, Cntln,
Sh3gl2, Dennd4c, Klhl9, Gm26566, Gm12633, Tusc1, Ift74, Mysm1, ENSMUSG00000086251, ENSMUSG00000048747, ENSMUSG00000094456, Dock7, Gm12682, Alg6, Pgm1, Leprot, Sgip1, Oma1, Dab1, Yipf1, Ndc1, Dmrtb1, Czib, Cpt2, Nrdc,
Eps15, Elavl4, Skint2, Cmpk1, Gm24045, Atpaf1, Lrrc41, Uqcrh, ENSMUSG00000098491, Eif2b3, Gm12828, Slc6a9, Artn, Ptprf, Elovl1, Or13p4, Or13p5, Slc2a1, Ybx1, Gm37817, Ppih, Scmh1, Smap2, Mycl, Mycbp,
Rragc, Gm12905, 1700021L23Rik, Mtf1, Cdca8, Airim, Gnl2, Gm25323, Zmym4, Sfpq, Zmym6, Tmem35b, Zfp362, Trim62, Rnf19b, 1700086P04Rik, Zbtb8a, Bsdc1, Hdac1, Fam167b, Kpna6, Tmem39b, ENSMUSG00000070729, Col16a1, ENSMUSG00000085517,
Tinagl1, ENSMUSG00000095119, Ptpru, ENSMUSG00000077323, Gm28872, Taf12, Snora73a, Snhg3, Eya3, Ahdc1, Gpr3, Slc9a1, Mir5122, Tent5b, Trnp1, Nr0b2, Cep85, Maco1, Clic4, Rcan3, Fuca1, Pithd1, ENSMUSG00000059291, ENSMUSG00000066178, Ece1,
Rnf186, Tmco4, 4933427I22Rik, Sdhb, ENSMUSG00000103366, Epha2, ENSMUSG00000048406, Tmem82, Efhd2, Gm29367, Dhrs3, Gm42346, ENSMUSG00000083704, Zfp988, Gm20707, 2510039O18Rik, Srm, Pex14, Kif1b, Ube4b, Rbp7, Lzic, Nmnat1, Ctnnbip1, Gm24381,
Tmem201, Gm13065, Spsb1, H6pd, Park7, Plekhg5, Acot7, Rpl22, Kcnab2, Nphp4, Wrap73, Ski, Faap20, Prkcz, Gnb1, Atad3a, Atad3aos, Mrpl20, Noc2l, Fam133b, Gm43017, ENSMUSG00000104950, Krit1, Ankib1, Cyp51,
Fzd1, Steap2, Gm42490, Abcb1a, Crot, ENSMUSG00000099209, Gm37153, Gm29254, Rsbn1l, A630072M18Rik, Orc5, 6030443J06Rik, Gm21846, 5031425E22Rik, Srpk2, Tomm7, Fastk, Tmub1, ENSMUSG00000105858, Agap3, ENSMUSG00000104190, Gm26648, Prkag2os2, Mnx1, Hadha,
Hadhb, Selenoi, Tmem214, Khk, ENSMUSG00000101678, Gtf3c2, Eif2b4, Snx17, Ppm1g, Slc4a1ap, Supt7l, Gm43809, Rbks, Babam2, Gm43312, Yes1, ENSMUSG00000107277, Ctbp1, Fgfr3, Nelfa, Nicol1, Gm42559, Rgs12, Mir3097, Ablim2,
Sorcs2, Tada2b, Cfap184, Gm40318, Evc, Fbxl5, Gm43182, Gm16015, Tapt1, Gm42984, Gm43427, Slit2, Gm42771, Sod3, Sel1l3, Gm45495, Pgm2, Klf3, ENSMUSG00000097640, ENSMUSG00000106205, Smim14, Gm43552, ENSMUSG00000107195, Gm43775, Atp8a1,
Gm5108, Gm21905, Commd8, Tec, Gm42572, Gm17207, Ociad1, ENSMUSG00000107272, Spata18, Usp46, Gm17906, Tmem165, Clock, Cracd, ENSMUSG00000103529, Spmap2l, Hopx, ENSMUSG00000087541, Rest, Ythdc1, Mob1b, Scarb2, Sowahb, 2010109A12Rik, Ccni,
Mrpl1, Antxr2, Gm42759, ENSMUSG00000089809, Gm35172, Hpse, Abraxas1, Gm43514, Ptpn13, Aff1, Mepe, Pkd2, Lrrc8d, Pigg, Gm43081, Crlf2, Zfp932, ENSMUSG00000097863, Gm35315, Galnt9, Ep400, Gm15559, Ulk1, Srrd, Hps4,
Ficd, Gm17122, Gltp, Tchp, Unc119b, Triap1, Gatc, Cox6a1, ENSMUSG00000107288, Gcn1, Rab35, 1110006O24Rik, Bicdl1, Cit, Tmem233, Taok3, Pebp1, Fbxo21, ENSMUSG00000088085, Rbm19, Drc10, Tpcn1, Gm42930, Ptpn11, Hectd4,
Trafd1, Gm42020, Naa25, Tmem116, Erp29, Mapkapk5, Adam1a, Gm42878, Acad12, Atxn2, Sh2b3, Pheta1, ENSMUSG00000104719, Ift81, AI480526, ENSMUSG00000087336, Mlxip, Gm15747, Hip1r, Vps37b, ENSMUSG00000106261, Gm43661, Abcb9, Cdk2ap1, Ddx55,
Gtf2h3, Eif2b1, Scarb1, Ubc, Gm10382, Mmp17, Psph, Cct6a, Snora15, Sbds, Gm42439, Gm42625, ENSMUSG00000076320, Eif4h, ENSMUSG00000107322, Gm50473, Wbscr25, Abhd11, Gm43372, Bcl7b, Nsun5, Tmem120a, Styxl1, Mdh2, ENSMUSG00000085026,
Cux1, Fis1, Cldn15, Vgf, Muc3a, Ufsp1, Mir8116, Srrt, Ephb4, ENSMUSG00000090873, Mospd3, ENSMUSG00000105408, ENSMUSG00000029720, Fbxo24, Sap25, Mepce, Zfp68, Gm42815, Dnaaf5, ENSMUSG00000086873, Ints1, Mrm2, Nudt1, Chst12, Ttyh3,
Brat1, ENSMUSG00000104683, Tnrc18, Fscn1, Ints15, Gm42501, Eif2ak1, Nptx2, Gm4871, Gm43562, Arpc1a, Arpc1b, Pdap1, Bud31, Zkscan14, Usp12, ENSMUSG00000104845, Rasl11a, Lnx2, Polr1d, Pan3, Pomp, 2210417A02Rik, Hsph1, Gm42642,
Pon3, Pdk4, 1700012J15Rik, Gm36406, Met, St7, ENSMUSG00000098567, ENSMUSG00000098767, ENSMUSG00000098874, ENSMUSG00000098525, ENSMUSG00000099244, ENSMUSG00000098988, Gm42852, Cftr, Gm26373, Snd1, Prrt4, Impdh1, Atp6v1f, Tnpo3, Ahcyl2, ENSMUSG00000095989, Copg2, ENSMUSG00000085321, Chchd3,
Exoc4, Gm1401, Cnot4, Mtpn, Ptn, Tbxas1, Ssbp1, Gm37841, Ephb6, Or2a51, Tpk1, Zfp398, Zfp746, Gimap8, ENSMUSG00000044867, Gimap1, Gm28053, Ccdc126, Pals2, Osbpl3, Cycs, 5430402O13Rik, Spmip4, Mir148a, Snx10,
Creb5, 9130019P16Rik, Plekha8, Znrf2, Ggct, Vmn1r9, Ppm1k, Pyurf, Lancl2, Vmn1r27, Gm45061, Fam13a, Smarcad1, Gm44289, Vmn1r33, Gng12, ENSMUSG00000053442, Chmp3, ENSMUSG00000107406, Tcf7l1, Reg1, Aup1, Htra2, Pcgf1, Mogs,
Mob1a, Bola3, Gm7424, Gm43954, Spr, Timcc, Pcyox1, Tia1, Gm44152, Gfpt1, Prokr1, Abtb1, Gm15612, Vmn1r51, Klf15, Slc41a3, Lrig1, Mitf, Ppp4r2, Pdzrn3, Setmar, 0610040F04Rik, Edem1, Rad18, Mtmr14,
Brk1, Irak2, Tatdn2, Gm26982, Gm44053, Mkrn2, Raf1, ENSMUSG00000107994, Mbd4, Ift122, ENSMUSG00000042087, Zfp248, Wnk1, Bid, 1700063H04Rik, ENSMUSG00000089931, Phb2, Emg1, Mir141, Gm29008, Eno2, Spsb2, Cdca3, Usp5, Cops7a,
Zfp384, Ing4, Gm44597, Nop2, ENSMUSG00000030337, Tead4, ENSMUSG00000107946, Clec2g, Clec2d, Klra8, Klra14-ps, Klra7, Gm44726, Borcs5, Dusp16, Cdkn1b, ENSMUSG00000107567, Gm44267, Gm44013, Slco1a6, Etfrf1, Dnai7, Fgfr1op2, Ints13, Mrps35,
Ccdc91, ENSMUSG00000072660, ENSMUSG00000065269, Gm18198, Myadm, Cacng8, Rpl28, Zfp784, U2af2, Gm45133, Zfp78, ENSMUSG00000109488, Gm3912, ENSMUSG00000110139, ENSMUSG00000110379, Vmn1r75, Gm45562, Vmn1r-ps67, Chmp2a, Sult2a1, Crxos, Ehd2, Bicra, Kptn, Dhx34,
Arhgap35, Ceacam-ps1, Ppp5c, Hif3a, Mill2, Pglyrp1, Fbxo46, Qpctl, Snrpd2, Gm25134, Rtn2, Fosb, Gm44698, ENSMUSG00000108854, Relb, Clptm1, Nectin2, Igsf23, Zfp61, Gm15465, Kcnn4, Cadm4, Zfp428, Arhgef1, Gsk3a,
Dmac2, Bckdha, Exosc5, Vmn1r184, Vmn1r185, Mia, Gm21983, Snrpa, Actmap, Ltbp4, Sptbn4, Blvrb, Prx, ENSMUSG00000087371, Pld3, 2310022A10Rik, Akt2, ENSMUSG00000108592, Zfp974, Eid2b, Ggn, Yif1b, Zfp27, Mir7668, Zfp74,
Zfp382, Capns1, Arhgap33, Hspb6, Lin37, Kmt2b, Mir3569, ENSMUSG00000102002, ENSMUSG00000101975, ENSMUSG00000086184, ENSMUSG00000086631, Kctd15, Chst8, Rhpn2, Cep89, Faap24, Ankrd27, Rgs9bp, Zfp507, E130304I02Rik, Tshz3, 1600014C10Rik, ENSMUSG00000108332, Plekhf1, Pop4,
Gm28453, Gm5591, Zfp788, Zfp819, Mybpc2, Irf3, Bcl2l12, Snord35a, Rpl13a, Pih1d1, Aldh16a1, Mtag2, Gm45619, Snrnp70, Dbp, Lmtk3, Ush1c, Ldha, Uevld, Tmem86a, Gm45474, Gm18351, Gm37613, Gm44822, Fancf,
Svip, Tubgcp5, Gm44509, Herc2, Gm34121, Atp10a, Nsmce3, Tjp1, Tm2d3, Chsy1, Asb7, Lins1, ENSMUSG00000108846, Adamts17, Mef2a, Lrrc28, Synm, Gm45102, ENSMUSG00000110028, Gm44686, Mfge8, Abhd2, ENSMUSG00000108387, Gm44639, Arpin,
Ttll13, Ramac, Hdgfl3, ENSMUSG00000092410, Vmn2r-ps76, ENSMUSG00000092263, Grm5, Gm44847, Ctsc, Fzd4, Gm45222, Crebzf, Gm44675, Ccdc90b, Rab30, ENSMUSG00000074024, Prcp, Wnt11, Map6, Gm45591, Arrb1, Rnf169, Pgm2l1, Gm34821, Coa4,
Fam168a, Relt, Atg16l2, Arap1, ENSMUSG00000110239, Gm7027, Inppl1, Lamtor1, Tomt, Rhog, Or52ab7, ENSMUSG00000082154, Fhip1b, Gm45885, ENSMUSG00000109609, Cavin3, Gm45667, Rrp8, Ilk, Taf10, Mrpl17, Rpl27a, Nrip3, 1600010M07Rik, Usp47,
Parva, Tead1, ENSMUSG00000085945, Rassf10, Bmal1, Snord14a, Rps13, Gm44777, Xylt1, Smg1, 4930583K01Rik, Coq7, Gde1, Knop1, Iqck, Acsm3, Gm45093, Xpo6, Rabep2, Cdipt, Cdiptos, Zfp553, Prr14, Zfp629, Bcl7c,
Mir762, Hsd3b7, Stx4a, Gm21974, Vkorc1, Prss36, Armc5, ENSMUSG00000099232, Cuzd1, Bub3, Lhpp, Zranb1, 9430038I01Rik, Inpp5a, Fuom, B4galnt4, Ano9, Slc25a22, Ap2a2, Mrpl23, Igf2, Igf2os, Kcnq1, Gm23297, Cars1,
ENSMUSG00000086828, Nadsyn1, ENSMUSG00000109442, Gm18210, Xab2, Pet100, Retn, ENSMUSG00000074485, Cd209e, Evi5l, Gm44869, Efnb2, ENSMUSG00000040467, Arglu1, Mir7654, Gm45044, Col4a1, Col4a2, Naxd, Ankrd10, Mir7238, Arhgef7, Cul4a, Pcid2, Lamp1,
Rasa3, Cdc16, Champ1, Cln8, Agpat5, Gm21769, 6820431F20Rik, ENSMUSG00000095766, Nek5, Ckap2, Vps36, Slc25a15, 1810012K16Rik, Vdac3, Polb, Adam9, Tm2d2, Fgfr1, Ddhd2, Gm17484, Lsm1, Bag4, Pomk, Gm45251, Pofut3,
Dctn6, Mfhas1, Cldn23, Lonrf1, Zdhhc2, Mtus1, 2810404M03Rik, Zfp42, Lrp2bp, Ankrd37, Snx25, Gm15634, Cfap97, Gm45253, Irf2, Gm16675, Gm8623, Aga, ENSMUSG00000110238, Sh3rf1, Cpe, Tma16, Gm32568, Naf1, Sh2d4a,
Csgalnact1, Ints10, Zfp868, Atp13a1, Zfp866, Tm6sf2, Rex1bd, Gm45546, Rab3a, Mpv17l2, Mast3, Ccdc124, Use1, Nr2f6, Abhd8, Mrpl34, Gtpbp3, Pgls, Fcho1, Eps15l1, Gm45779, Calr3, 1700030K09Rik, ENSMUSG00000094041, Med26,
Tmem38a, Large1, Tom1, Gm45822, Zfp827, Gm30329, Smad1, Usp38, Noazfp, Elmod2, Scoc, Or10k2, Tecr, Ddx39a, Prkaca, Misp3, Mir1199, Rfx1, C330011M18Rik, Gm50464, Rad23a, Calr, ENSMUSG00000087685, Gcdh, Prdx2,
Thsd8, Dhps, Man2b1, Gm22428, Rpgrip1l, Fto, Ces1g, Nudt21, Ogfod1, Cpne2, Arl2bp, Ciapin1, Coq9, Usb1, Zfp319, Gm45762, Got2, ENSMUSG00000065819, Gm45277, Cklf, Cmtm3, Dync1li2, ENSMUSG00000110630, Ces2e, Gm45724,
B3gnt9, Tradd, Fbxl8, Plekhg4, Zdhhc1, Gfod2, Ranbp10, Cenpt, Pskh1, Slc7a6os, Prmt7, Cdh1, Sntb2, Vps4a, Gm16208, Txnl4b, Dhx38, Atxn1l, ENSMUSG00000077549, Chst4, Mlkl, Zfp1, Tmem170, Gabarapl2, Vat1l,
Wwox, Maf, Gan, Gm45721, 6430548M08Rik, A330074K22Rik, Gins2, ENSMUSG00000097773, Cox4i1, Emc8, Gm27021, Irf8, Gm26784, Fbxo31, Map1lc3b, Gm37497, Aprt, Trappc2l, Galns, Rpl13, ENSMUSG00000064450, Afg3l1, Drc4, Rhou, Fsaf1,
Gnpat, Sipa1l2, Tarbp1, Itgb1, Gm17535, Gm10715, Mir101c, Kbtbd3, Aasdhppt, Mmp8, Yap1, Gm45494, Gm22815, Sesn3, Endod1, ENSMUSG00000111540, Panx1, Smco4, Slc36a4, Or7f1-ps1, Zfp317, Zfp560, ENSMUSG00000110910, Pin1, S1pr2,
Cdc37, Slc44a2, Gm39302, ENSMUSG00000110915, Smarca4, Kank2, Prkcsh, Odad3, Gm48478, Bbs9, Zbtb44, ENSMUSG00000111673, Ets1, St3gal4, 4930581F22Rik, Tirap, Fez1, Pknox2, Msantd2, Nrgn, Gm48710, Sc5d, ENSMUSG00000096114, Slc37a4, Bcl9l,
Phldb1, Ift46, Gm47596, ENSMUSG00000074373, Zpr1, Pts, Gm47077, Il18, Sdhd, Timm8b, Dixdc1, Btg4, Zc3h12c, Tnfaip8l3, Idh3a, Skic8, Psma4, AY074887, Scaper, Gm7435, Gm47175, Man2c1, Man2c1os, Scamp5, Fam219b,
ENSMUSG00000097445, Clk3, Arih1, Rplp1, Anp32a, Gm24526, ENSMUSG00000094201, 2300009A05Rik, Gm16759, Aagab, Iqch, Gm36033, Ints14, Spg21, Ppib, Snx1, Ciao2a, Herc1, Lactb, Cgnl1, Tcf12, Rfx7, 4930509E16Rik, Gm37955, ENSMUSG00000098589,
Pigb, Pigbos1, Rsl24d1, Myo5a, Gm8058, Fbxo9, Cilk1, Myo6, Irak1bp1, Bckdhb, Gm36278, Tent5a, Ube3d, Cep162, Ctsh, Gm20561, Gm29139, Gm9621, Atr, 1700065D16Rik, Gm28924, Atp1b3, Spsb4, ENSMUSG00000104167, Nmnat3,
Faim, Mras, Dbr1, Ppp2r3a, Cdv3, Nphp3, Gm33054, Mrpl3, Dusp7, Acy1, Abhd14b, Abhd14a, Tex264, Rbm15b, Manf, ENSMUSG00000090207, Ifrd2, Gm16343, Gnai2, Rbm5, Traip, Rhoa, Tcta, Lamb2, Ndufaf3,
ENSMUSG00000103103, Wdr6, Prkar2a, Ip6k2, Pfkfb4, Gm38004, ENSMUSG00000025646, Ccdc51, Tma7, Spink8, Lrrfip2, Pdcd6ip, Gm7780, Dync1li1, Osbpl10, Tgfbr2, Gm31410, Rbms3, ENSMUSG00000097240, Gm45897, Oxsr1, Xylb, Acvr2b, Exog, 4930516B21Rik,
Slc25a38, Rpl14, 5830454E08Rik, Gm47095, Vipr1, Sec22c, Zbtb47, ENSMUSG00000097820, Gm49343, Tcaim, Limd1, Lztfl1, ENSMUSG00000110834, Ccdc120, Hdac6, Ftsj1, Cask, Cdk16, Timp1, Rhox1, Cul4b, Thoc2, Stag2, Gm37564, Bcorl1,
Elf4, Aifm1, Slc25a14, Or5o1, Mbnl3, Gm14624, Atp11c, Mamld1, Cd99l2, Vma21, Gm8501, Flna, Plxna3, Ikbkg, G6pdx, Tbl1x, Prrg1, Gk, Pdk3, Msn, Snx12, Nlgn3, Nono, ENSMUSG00000098262, Zdhhc15,
Cysltr1, Chmp1b2, Tent5d, ENSMUSG00000083392, Trmt2b, Morf4l2, BC065397, ENSMUSG00000081349, Rnf128, Morc4, Mid2, Nxt2, Apex2, Gnl3l, Rragb, Ubqln2, Samt2b, Gm15157, Acot9, Prdx4, Mbtps2, Gm15209, Ap1s2, Siah1b, Piga,
Gemin8, Prps2, Hccs, Gm15246, Mid1, G530011O06Rik
